Organism: Homo sapiens
Source: Enrichr library Rummagene transcription factors
Set type: gene sets mined from supplementary tables of open-access papers
Resource: https://rummagene.com/

Genes (241):
ZNF722, HGD, TADA1, COX11, ZNF506, TXNL1, RHPN2, ATOX1, SPATA2, CHCHD2P9, UBE2W, CDK5RAP3, ZAN, NOL7, PLD2, CYP1B1, F11, UBE2D3, TRIM23, ADH1C, ASGR2, DHX38, ADH1B, UGT2B28, ZNF281,
GTF2B, AGXT2, RPS6, UGT2B17, ZCCHC8, PPIL1, RHPN2P1, GUCY2C, LPGAT1, PRR14, GNL3, UGT2B10, CUTC, GAB1, TNC, SCARB1, PRKCZ, SULT2A1, FZD3, PDZK1P1, UGT2B15, TMEM176A, BSDC1, TXNL4B, PSMA2,
IFNGR1, CAPZA2, PPP1R15B, TRIM24, SLC33A1, FIG4, GSTA3, IRF6, CAP1, SEC23A, NSA2, ZNF679, PERP, SDR16C5, HNF4A, BAG4, AK2, UGT1A7, NFE2L2, MGST1, DLST, RO60, ACY1, CEP83, SEL1L,
LRRC40, BRIP1, CCNA2, EPCAM, OSBPL11, RSU1, UGT2B11, SLC25A32, CHST9, CAMK2D, APOE, CSTF2T, CATSPER1, MAPK7, FGA, DPH5, TUBB4A, INVS, CHIC2, IFT122, GSTK1, NR2F2, NEK7, USP30, BET1,
CLPX, CYP27A1, USP46, PCBD1, PDK2, PTK2, ZFP64, MAP7, UGT2B7, GABPA, SH2D3C, LIMS1, SGK2, STOML1, CNOT9, TARS1, RPLP1, UGT1A8, GSTA2, HIF1A, TIA1, GSPT1, AXIN2, F12, CFAP68,
NBEA, FAIM2, PHB1, MS4A8, PDIA5, ZNF735, ADCY10, PROZ, REPIN1, RIOK1, MTRF1L, PRRG2, SMIM12, PRLR, FMN2, LIPA, MRPL27, LSM4, UGT1A9, VAMP5, POLB, XRCC4, ELL, PPARD, EED,
E2F4, ARMC6, SEMA3C, ZNF486, TDRKH, SOX9, MYL6, FGF7, PRKAB2, TFRC, COMMD3-BMI1, EPM2AIP1, RAB3C, NUDT6, ATF7, CCNG1, GYS2, ATG4C, UGT1A10, DCAF11, OTUD7B, TFAP4, CHCHD2, IL1RAP, DCTN5,
PRPF4, CDK12, LSR, ZNF644, A1CF, ABCE1, CNOT11, CRIPT, EREG, RBM7, KRT27, SP2, NR5A2, CD46, BMI1, MPZL2, PEX13, SLC17A2, CHI3L1, RORC, VPS29, DTWD1, MTRF1, CDCA7L, ACOX2,
KIF1B, PTPN12, CENPO, FCAMR, GPR160, SAMHD1, AIMP1, IVNS1ABP, ADH1A, TPP2, UGT2B4, TDRD3, ACOT13, PDZK1, VTN, MAP2K5, ZC3H15, HSPA8, ABHD10, GSTA1, QRSL1, GSTA5, CROT, CRYZL1, DCAF8,
POLL, UROS, JTB, OGFOD2, MSRB2, MRPS28, SLC26A11, C1S, ROCK1, COPZ1, SUGT1, MRPS15, DSC2, SERPINB8, PSMB5, PEF1

Gene list: PMC7730811-13148 2020 983 MOESM1 ESM.xlsx-Table S3C HNF4A Target Genes-Table S3C HNF4A Target Genes Average Colon HNF4A
Study: PMC7730811
